Organism: Homo sapiens
Source: ChIP-Atlas target genes
Method: ChIP-seq peaks within 1 kb of the transcription start site, averaged over public experiments; at most 1,000 genes are listed

Genes ranked by mean peak score (1000):
NPAS4, XKR7, IQSEC3, MRPS18B, RNF121, LOC100133315, IFT70A, NME7, BLZF1, USP37, CNOT9, SUPT16H, TRIP12, FBXO36, HTR5A, MTRNR2L2, RANBP3, EHMT1, ZSCAN5A, GLRA1, RAB37, CELSR3, INSM2, DTD2, L1CAM,
CHGB, CPLX2, MTRNR2L8, SPATA2, TTI1, RPRD1B, IFT70B, STX16, ATP5F1A, EBAG9, BANP, NUF2, RABGGTA, SCFD1, ABCC6, H4C12, SRP54, KDM3A, MPZL3, HEATR5A, TMEM230, HEMK2, HECTD1, MRPL3, GCFC2,
NRL, BARHL1, RANBP2, MFAP3, FAM114A2, MANBAL, TINF2, CRNKL1, CFAP61, NOL7, NBPF1, SRCAP, LOC730183, DYNC2LI1, SNAP25, SEC24C, PMS2, AIMP2, PLEKHM3, RMDN2, ZSCAN26, C14orf119, ACIN1, PSMF1, GTF3C3,
RTF2, MED23, MRPL17, FRA10AC1, POLE4, TMX4, NDUFS1, EEF1B2, DDX18, ACYP2, SLC7A6OS, PRMT7, ZFP1, TM9SF1, PEX3, DCAF11, ADAT2, SNRPB2, CASC3, SLC25A21, KATNA1, RFC1, SNRNP200, PGAP3, ERBB2,
TM9SF4, SNRPB, PET117, KAT14, KANSL3, DHRS4L2, TIGD1, EIF4E2, CFL2, VTA1, NMBR, MRPL44, NUBP1, CTR9, THOC3, AAR2, METTL9, GOSR2, USP40, SLC44A1, RSPH3, SETD4, PDE1C, ANKRD36, LDAH,
PCNA, NDUFAF5, ESF1, MTF2, ANKRD36C, MCRS1, CDK5RAP1, MIPOL1, DDX1, MBIP, MTIF2, PRORP, PPP2R3C, LEMD3, FBXO33, PGRMC2, NUDT5, MRPL33, FAM227B, EPHA10, DTWD1, CDC123, RWDD1, CCNL1, HPCA,
DDX19B, ZCCHC9, MRPS23, GOPC, AATF, SDR39U1, USPL1, HMGB1, EIF4A3, CERS6, CDC73, SRSF1, OPA1, TMEM248, PPP1CB, FAM177A1, E2F6, PSME3, GEMIN2, DHDDS, HAUS4, CCDC92B, H3C3, SAYSD1, H4C3,
ZNF337, NHLRC1, MRPL53, ZSWIM1, NSFL1C, WASHC1, RPS15A, MRPL20, POMP, LANCL1, HIKESHI, CPS1, RBKS, BABAM2, ANKAR, THUMPD1, ROMO1, NFS1, NEDD8-MDP1, NEDD8, GMPR2, CMTR2, TMEM242, INTS12, GSTCD,
ORC4, MBD5, KNOP1, KLHL18, KIF9, DCP1A, GCA, ANAPC15, TRMT6, THAP6, MCM8, WDR36, PSMD3, KIZ, GTF2H2, FITM2, CSE1L, AGPS, PIGF, NME1-NME2, NME1, CRIPT, ARL6, ABT1, POLR2C,
GTF2H2C, ERCC4, BRMS1L, RSL1D1, RBM18, PMS1, ORMDL1, MRRF, RMND5A, TTPAL, RBBP9, POLR2J3, PRPF6, PSMA6, PHF3, MIA2, ZNG1A, CEP126, TARS3, RPL5, RBM12, CPNE1, ACTR5, LRRC59, NET1,
ITPRID2, DR1, PLCB1, GMCL1, FANCL, TRPC4AP, TMED10, RPL31, CCDC28A, PRMT2, SNX5, MGME1, G2E3, FTCDNL1, H4C11, CDIP1, C6orf89, TRMT10A, RPS3A, PARL, MTTP, LHFPL5, ABCA3, SUPT7L, SLC4A1AP,
VPS16, STEAP2, RAD50, PCED1A, OXA1L, DNAH14, ZSCAN30, RBM45, EFTUD2, DDX19A, DCAF10, DNAAF19, DUS2, DDX28, DYNLT2, RPS20, PRR3, GNL1, ERMARD, NBN, PEX39, NTSR2, DYNLRB2, XRN2, STMN3,
RPF1, ATP5F1E, MARS2, ATAT1, TSEN15, TOX4, RAB2B, MTX2, PNP, HBS1L, NEK9, HPS5, GTF2H1, EAPP, ANXA4, AAK1, TMEM106B, RBM28, MFF, DCP1B, IKZF3, DNAJC10, TPRKB, ASNSD1, ASDURF,
WDR43, POLR3E, SMIM26, SLC35F5, YAE1, NABP1, RPS7, DHRS4, RPLP1, PSMD14, AGL, GPN1, CCDC121, AARS2, NAPB, IPO4, TBCD, COPS8, STAT1, GOT2, FUS, FARSB, MRPL27, METTL2A, GINS1,
EME1, MARCHF8, CWC25, ALKBH3, CTNNBL1, AGBL3, TRIM44, NUP153, LUC7L, GDF5, CEP250, STOML2, STK38L, SIKE1, COX18, ANKRD36B, ZNF248, RBL1, MSL2, THG1L, TCFL5, NPPB, COPB1, THUMPD3, IDH3B,
TSGA10, STARD4, PKIG, PHF20, MRPS33, MITD1, FSIP2, C2orf15, ATRN, TSN, TACO1, SYS1, SCAND1, NAGK, LOC389831, CCT2, MOB4, CD302, ATIC, TRIP4, SPATC1L, EIF2B3, DUS1L, AGK, ZNF286A,
SSBP1, SPAG16, PDRG1, ODC1, NUP54, NCAPG, MDN1, IFNGR1, EPHA4, DCUN1D5, PRMT5, NOP9, MRPL58, MARCHF7, DHRS1, EVI5, CCDC88A, RNASEH1, M6PR, KLRG1, FLRT3, CEP192, ZNF343, TRMT11, THUMPD2,
FBXO48, APLF, YWHAB, PSMD7, GMNN, CCNB2, AHI1, PLS1, ISOC1, ERRFI1, BIRC6, ABHD4, VPS33A, UBE2Q1, TDRKH, RPF2, OMA1, NHEJ1, MTERF1, GRM1, GDAP1, DAB1, TUBE1, H1-4, FAM229B,
SMPDL3A, PTPRN, NDUFB7, NCOA5, MOCS3, MMAA, HIBCH, DPM1, UBR2, FAABTP, THBS4, PCNX4, MTX3, CHD8, BAZ2B, TOMM7, SLC35A3, SDHAF3, LDHA, UFL1, PGBD2, MED4, MRPL21, KAT5, IGHMBP2,
THNSL1, STK4, MRTFB, GFPT1, ERLEC1, CEP295, ASB3, ZNF843, XRRA1, XPO5, TDRD7, SPCS2, RPGRIP1L, POLH, PGBD1, NFU1, MRPL39, MDP1, FTO, SLF1, SGO2, SCGN, MRPS31, KIAA0825, ZNF219,
UGGT1, RMP64, COMMD9, ZSCAN12, ZNF23, SEC23A, MRS2, HUS1, HEATR6, BAZ1A, TRMT5, SLC38A6, PPIP5K2, NUCLEOLIN, MTHFS, LTV1, GIN1, ERGIC3, EFCAB13, CRYM, ITGB3BP, FAM149B1, EFCAB7, ECD, TRMT61B,
TCAF1, NSUN5, COPS7B, CITED2, TMEM87A, TAF3, RPE, MRPS5, KPNA5, GANC, NAT10, ZC3H15, TBC1D19, TSLIG2, WTAP, TRAF6, SOD2, SEC61B, RAG1, PTPN4, POLR3F, MTMR2, MAPKAPK5, DZANK1, DHODH,
CSNK2A1, BOD1L1, ALG2, SRPRB, RDH14, PANK2, NT5DC1, NOC3L, MOGAT1, GFM1, ABCA5, UNC50, STK25, PTCD3, POLR1A, NSG2, LSM2, KPNB1, HEXA, FAM110A, ECHDC1, CTNNB1, COA5, SF3B6, GTF2H2C_2,
FAM228B, CCZ1B, ALKBH2, ABCF1, WDR33, USP30, TAF1B, SCN9A, LYRM1, DTWD2, DCUN1D3, ARL6IP1, ZNF148, TVP23B, TRMO, SURF6, SERINC3, PDE7A, NDUFS3, MMUT, KBTBD4, CENPQ, BLOC1S5, ATP6V1C1, ZSWIM7,
TTC19, TAF10, SERINC1, RPS6, PTPRS, PPP1R3D, PKIB, MMADHC, KDM8, FAM217B, DSTYK, ADGRG6, ZC3H6, TXNDC9, TOMM34, EIF5B, ANKEF1, WASHC4, TBC1D32, STX7, LYPLAL1, H4C2, DSN1, CPE, COMMD1,
ZNF780B, WDR35, UBE2D3, SCRN3, PDAP1, KDM1A, H4C15, H4C14, COMMD3-BMI1, COMMD3, CISD2, CIRSR, BUD31, ZSCAN31, SLC25A13, ICE2, DNAJC25-GNG10, DNAJC25, CCNC, TTC12, TOP1, RPL37A, RAB5IF, PPA2, POLR1B,
MORN2, DHX57, COG6, ANAPC1, SUPT20H, SRFBP1, NDUFAB1, NAA20, MPHOSPH6, MNAT1, COMMD6, CFAP410, RRP1, RFESD, IMPA1, GORASP2, AIG1, TMA16, PSMD12, POLR2D, OXSM, NGLY1, KCTD7, FANCI, CPPED1,
CAPS2, C16orf46, C10orf88, UBR4, TMX1, TMEM169, TFB1M, TARS1, SLC39A9, SECISBP2, PMPCB, PIP4P2, PECR, METTL5, KIAA1586, ERH, EIF3M, EDEM2, DMAP1, DIS3L2, DDX50, COQ9, CLK1, CLEC16A, CIAPIN1,
BPHL, ATG16L1, TNPO1, TBC1D7-LOC100130357, TBC1D7, PDCD2, GSPT1, FUCA2, EFR3A, DNAJA2, TP53I3, SYNRG, SLC24A1, RPIA, OBI1, INTS14, DPH6, COMMD2, ZNF638, ZKSCAN8, VIPAS39, RPP21, PPWD1, COXFA4, LRRC37A3,
H3C2, GNAI3, ESCO1, DHRS4L1, CENPK, CENPC, CD274, CCDC59, AHSA1, TTC8, TMEM186, STX4, PPME1, PMM2, LRP2BP, HMGCS1, ETFDH, DDX59, C4orf46, C2CD3, ATP5MC3, ATG7, ANKRD37, AMMECR1L, ALMS1,
ALG1, WDR70, WDR41, VAC14, TOP3A, SNF8, SMCR8, SIK2, SEC62, SAAL1, ORC2, NDUFA10, GPS2, EXOSC3, ENOSF1, ARHGAP18, ZNF461, ZDHHC21, TIGD6, TAMM41, SOWAHC, SEPTIN10, OGFOD1, OGDHL, NUDT21,
MPHOSPH10, MCEE, HMGXB3, ERLIN1, EPB41L4B, BMS1, ZNF473, WFDC3, VRK3, PSMG2, PPM1D, PKP4, FAM120B, DNTTIP1, CEP76, CCDC148, RLIG1, ASCC3, SLC25A26, PARP2, NOL8, MRPS30, MRPS18C, HELQ, CENPP,
TTLL4, PTRHD1, ARB2A, CENPO, ARHGAP5, ALG9, ZKSCAN3, RNF130, PCTP, METTL3, LAMTOR5, KRIT1, KBTBD7, DHX40, DCTN1, C5orf15, BBS7, ANKIB1, ZUP1, ZNF778, ZNF184, USP14, SLC25A46, RPL37, KRTAP3-1,
FAN1, CAMLG, AP3M1, ADK, ZC3H10, VPS25, PRKAR1A, POP5, PDE11A, MAT2A, ITGAV, EXO1, BTF3, TMEM101, SMARCAL1, OXNAD1, MRPS16, KLHL11, HM13, FMNL3, DPH3, BBS5, ZNF451, SRSF10, RPL27,
RIOK1, LARS2, QTMAN, FBXO4, CAGE1, B3GAT2, AMZ2, YKT6, WDR48, SUMF2, SKA1, SCN11A, PUM2, PSMC5, NUDT7, MTFR2, MBTPS2, KIF23, GSTA4, FTSJ3, CWC22, ALG10, TRAPPC12, TCTN3, TANK,
SSR3, SPNS1, SMG1, SKP1, SCAP, RNF43, RARS1, PNPT1, MAVS, HSPE1-MOB4, HSPE1, HSPD1, FOXJ3, FERMT1, EIF2D, DNAH7, CKLF-CMTM1, CKLF, CCDC150, ANAPC10, ABCE1, TEKT1, SLC35B4, RGPD8, RGPD6,
RGPD5, NPHP1, LCA5, ERBIN, WDR26, SEC31A, SCLT1, RNF6, PPIH, PDSS1, PACC1, NUDT15, MRPL40, LCLAT1, HIRA, FKBP9, COA3, CNTD1, CEP120, CCDC138, C4orf33, AP1G2, ZNF84, UCHL5, SMAD5,
RO60, NUS1, HEATR5B, GTF2H3, GPATCH11, GOSR1, EIF2B1, DAD1, AASDH, ZNF397, UCHL3, STX18, STAT3, SF3A2, SCO1, RPL15, PRPF38B, PLEKHJ1, OSTC, NKIRAS1, GOLGA1, ERCC6L2, CRBN, CEP55, C5orf63,
ADPRM, ZNHIT6, ZNF133, TWNK, TIMM50, SNRNP48, RWDD3, PIGU, PDCD6IP, NCOA4, MRPL43, LONP2, DNAJC24, DCDC1, ABCC11, TASP1, TAF2, TAF13, STK17A, RBM43, PSMG1, PELI1, FRS2, CUL5, COA7,
ZFP91, XRCC5, USP31, UQCRC1, UQCC1, TDP2, PRKRA, PJVK, NUDT4, LPXN, HDAC4, CNPY3, CBLB, ACOT13, TRIM37, TENT4B, SNRPE, SFR1, RPS14, SLX9, EIF3H, ZSCAN9, ZDHHC17, TVP23C, TTC32

Factor: ZNF839 (zinc finger protein 839)
